Organism: Homo sapiens
Source: Harmonizome dataset HMDB Metabolites of Enzymes
Set type: metabolite
Association: protein-metabolite associations by manual literature curation
Measurement: association by literature curation

Genes (34):
APOA1, APOA4, APOA5, APOB, APOC3, APOE, CD36, CEL, CES1, CETP, CPT1A, CPT1B, CPT2, DGAT1, DGAT2, LIPA, LIPC, LIPE, LIPF, LIPG, LPL, MGLL, MOGAT1, MOGAT2, MOGAT3,
MTTP, P4HB, PLB1, PNLIP, PNLIPRP1, PNLIPRP2, PNPLA3, PNPLA4, SLC27A1

Set: TG(16:1(9Z)/18:2(9Z,12Z)/18:1(11Z))
Link: http://www.hmdb.ca/metabolites/HMDB48744
